Organism: Homo sapiens
Source: GenCC gene-disease validity submissions

Genes (2):
- DTNA (dystrobrevin alpha): strong (autosomal dominant, PanelApp Australia) PMID:11238270 PMID:16427346
- MAMDC2 (MAM domain containing 2): moderate (autosomal dominant, PanelApp Australia) PMID:37503746; moderate (autosomal recessive, LiferaOmics) PMID:37503746

Disease: muscular dystrophy
Identifier: MONDO:0020121
